Disease: congenital myopathy 13
Species: Xenopus laevis
Database: Alliance of Genome Resources disease annotations
Description: A congenital myopathy that is characterized by congenital weakness, arthrogryposis, cleft palate, ptosis, myopathic facies, short stature, kykphoscoliosis, talipes deformities and susceptibility to malignant hyperthermia provoked by anesthesia and that has material basis in homozygous mutation in the STAC3 gene on chromosome 12q13.
Identifier: DOID:0060346
Synonyms: Bailey-Bloch congenital myopathy; Baily-Bloch congenital myopathy; CMYO13; CMYP13; congenital myopathy cleft palate and malignant hyperthermia; congenital myopathy, with cleft palate and malignant hyperthermia
Parent terms: is a autosomal recessive disease; is a congenital myopathy; is a cleft palate; is a malignant hyperthermia
Evidence codes: IEA electronic annotation

Associated genes (2):
- stac3.L (SH3 and cysteine rich domain 3 L homeolog): implicated via orthology, IEA based on STAC3 (Hsa)
- stac3.S (SH3 and cysteine rich domain 3 S homeolog): implicated via orthology, IEA based on STAC3 (Hsa)
